Epi, Skin
Mus musculus, singleCellBase

Subtypes: IFE C; IFE B; IFE SB; UHF B/SB; SG; OB; HG
Papers: The Molecular Anatomy of Mouse Skin during Hair Growth and Rest
Tissue: Skin

Markers, PMID 32109378 (4):
Ccnb1, Cdk1, Krt14, Sfn

Markers, PMID 32109378 (3):
- Fth1 (ferritin heavy polypeptide 1)
- Krt14 (keratin 14)
- Sfn (stratifin)

Markers, PMID 32109378 (4):
Sfn, Krt10, Krt14, Krtdap

Markers, PMID 32109378 (3):
Sfn, Krt14, Sostdc1

Markers, PMID 32109378 (6):
- Cidea (cell death-inducing DNA fragmentation factor, alpha subunit-like effector A)
- Krt14 (keratin 14)
- Krt17 (keratin 17)
- Krt79 (keratin 79)
- Mgst1 (microsomal glutathione S-transferase 1)
- Sfn (stratifin)

Markers, PMID 32109378 (4):
Postn, Krt14, Sfn, Cd34

Markers, PMID 32109378 (4):
Id1, Id3, Krt14, Sfn
